Organism: Rattus norvegicus
Source: miEAA, GO Annotations indirect mature

microRNAs (5):
- rno-miR-144-3p
- rno-miR-18a-5p
- rno-miR-200a-3p
- rno-miR-27a-5p
- rno-miR-344b-1-3p

microRNA set: positive regulation of oligodendrocyte differentiation (GO:0048714)
